Set: GOMF_TPR_DOMAIN_BINDING
Species: Mus musculus
Database: MSigDB 2026.2.Mm, GO molecular function
Description: TPR domain binding
Exact source: GO:0030911

Members (9):
Hsp90ab1, Trak1, Hsp90aa1, Pde4a, Trak2, Rab8b, Stub1, Gm45837, Srp72
